GO term: deoxycytidyl transferase activity
Species: Rattus norvegicus
Database: Gene Ontology annotations
Description: Catalysis of the insertion of a dCMP residue opposite a template abasic site in DNA.
Identifier: GO:0017125
Parent terms: is a nucleotidyltransferase activity
Aspect: molecular function
Evidence codes: IEA electronic annotation; ISO sequence orthology

Genes annotated directly (1):
- Rev1 (REV1, DNA directed polymerase): enables, IEA; ISO
